Organism: Homo sapiens
Source: Harmonizome dataset COSMIC Cell Line Gene CNV Profiles
Set type: cell line
Association: gene-cell line associations by copy number variation of gene across cell lines
Measurement: copy number variation by microarray

Low copy number (4):
- PCDH15 (protocadherin related 15)
- IL5RA (interleukin 5 receptor subunit alpha)
- OR52N5 (olfactory receptor family 52 subfamily N member 5)
- OR52N1 (olfactory receptor family 52 subfamily N member 1)

Gene set: NCI-H2081
disease: carcinoma; classic small cell lung cancer (lung primary) (Cell Line Ontology, CLO_0008046)
